Gene list: erythropoiesis
Species: Homo sapiens
Database: Harmonizome dataset GeneRIF Biological Term Annotations
Description: The process in which a myeloid precursor cell acquires specializes features of an erythrocyte. (Gene Ontology, GO_0030218)
Set type: biological term
Association: gene-biological term associations from literature-supported statements describing functions of genes
Measurement: association by literature curation

Genes (93):
- DYRK3 (dual specificity tyrosine phosphorylation regulated kinase 3)
- KLF2 (KLF transcription factor 2)
- NFE2L2 (NFE2 like bZIP transcription factor 2)
- YBX1 (Y-box binding protein 1)
- HBG1 (hemoglobin subunit gamma 1)
- SLC4A1 (solute carrier family 4 member 1 (Diego blood group))
- PRKD3 (protein kinase D3)
- MIR199B (microRNA 199b)
- VEGFA (vascular endothelial growth factor A)
- HAMP (hepcidin antimicrobial peptide)
- ZNF16 (zinc finger protein 16)
- TFRC (transferrin receptor)
- STAT5A (signal transducer and activator of transcription 5A)
- FOXO3 (forkhead box O3)
- SMAD6 (SMAD family member 6)
- FLVCR1 (FLVCR choline and heme transporter 1)
- KITLG (KIT ligand)
- FTMT (ferritin mitochondrial)
- ACVR1B (activin A receptor type 1B)
- TP53 (tumor protein p53)
- ATF2 (activating transcription factor 2)
- ALAS2 (5'-aminolevulinate synthase 2)
- HBE1 (hemoglobin subunit epsilon 1)
- LMO2 (LIM domain only 2)
- TNF (tumor necrosis factor)
- ITGA5 (integrin subunit alpha 5)
- FASLG (Fas ligand)
- BMP4 (bone morphogenetic protein 4)
- CD34 (CD34 molecule)
- HIF1A (hypoxia inducible factor 1 subunit alpha)
- NFE2 (nuclear factor, erythroid 2)
- MB (myoglobin)
- NOTCH1 (notch receptor 1)
- CASP3 (caspase 3)
- EPOR (erythropoietin receptor)
- JAK2 (Janus kinase 2)
- ATP6AP2 (ATPase H+ transporting accessory protein 2)
- MPL (MPL proto-oncogene, thrombopoietin receptor)
- FAS (Fas cell surface death receptor)
- MIR96 (microRNA 96)
- EPHB4 (EPH receptor B4)
- EPO (erythropoietin)
- NR3C1 (nuclear receptor subfamily 3 group C member 1)
- CEBPA (CCAAT enhancer binding protein alpha)
- MIR126 (microRNA 126)
- GATA1 (GATA binding protein 1)
- PRKCA (protein kinase C alpha)
- HBB (hemoglobin subunit beta)
- SLC7A1 (solute carrier family 7 member 1)
- VHL (von Hippel-Lindau tumor suppressor)
- KLF1 (KLF transcription factor 1)
- TMPRSS6 (transmembrane serine protease 6)
- KLF3 (KLF transcription factor 3)
- CCL5 (C-C motif chemokine ligand 5)
- ADD3 (adducin 3)
- UCP2 (uncoupling protein 2)
- HBA2 (hemoglobin subunit alpha 2)
- AHSP (alpha hemoglobin stabilizing protein)
- EFNB2 (ephrin B2)
- SHH (sonic hedgehog signaling molecule)
- NR2C2 (nuclear receptor subfamily 2 group C member 2)
- GFI1B (growth factor independent 1B transcriptional repressor)
- RAC2 (Rac family small GTPase 2)
- RAC1 (Rac family small GTPase 1)
- MIR144 (microRNA 144)
- MYB (MYB proto-oncogene, transcription factor)
- CD163 (CD163 molecule)
- TSPO2 (translocator protein 2)
- CD151 (CD151 molecule (Raph blood group))
- KIT (KIT proto-oncogene, receptor tyrosine kinase)
- HFE (homeostatic iron regulator)
- IL3 (interleukin 3)
- JUNB (JunB proto-oncogene, AP-1 transcription factor subunit)
- BMP2 (bone morphogenetic protein 2)
- HBA1 (hemoglobin subunit alpha 1)
- PTPRC (protein tyrosine phosphatase receptor type C)
- NME1 (NME/NM23 nucleoside diphosphate kinase 1)
- TNFSF10 (TNF superfamily member 10)
- NRAS (NRAS proto-oncogene, GTPase)
- EBAG9 (estrogen receptor binding site associated antigen 9)
- RAB14 (RAB14, member RAS oncogene family)
- PON1 (paraoxonase 1)
- THPO (thrombopoietin)
- CLEC11A (C-type lectin domain containing 11A)
- HEPH (hephaestin)
- DNMT1 (DNA methyltransferase 1)
- IKZF1 (IKAROS family zinc finger 1)
- MIR451A (microRNA 451a)
- ANXA1 (annexin A1)
- SBDS (SBDS ribosome maturation factor)
- STAT1 (signal transducer and activator of transcription 1)
- NR2C1 (nuclear receptor subfamily 2 group C member 1)
- AKT1 (AKT serine/threonine kinase 1)
